RIPK3
Homo sapiens, Harmonizome dataset KEA Substrates of Kinases

receptor-interacting serine-threonine kinase 3. The product of this gene is a member of the receptor-interacting protein (RIP) family of serine/threonine protein kinases, and contains a C-terminal domain unique from other RIP family members. The encoded protein is predominantly localized to the cytoplasm, and can undergo nucleocytoplasmic shuttling dependent on novel nuclear localization and export signals. It is a component of the tumor necrosis factor (TNF) receptor-I signaling complex, and can induce apoptosis and weakly activate the NF-kappaB transcription factor. [provided by RefSeq, Jul 2008] (NCBI Entrez Gene Database, 11035)

Link: http://www.ncbi.nlm.nih.gov/gene/11035
Set type: kinase
Association: substrate-kinase associations from low-throughput or high-throughput phosphoproteomics data
Measurement: association by data aggregation

Genes (3):
AIF1L, MLKL, RIPK1
